immunodeficiency 80
Saccharomyces cerevisiae S288C, Alliance of Genome Resources disease annotations

A primary immunodeficiency disease that is characterized by variable manifestations and that has material basis in compound heterozygous mutation in the MCM10 gene on chromosome 10p13.

Identifier: DOID:0061051
Synonyms: IMD80; immunodeficiency 80 with or without cautosomal recessive inheritancediomyopathy; immunodeficiency-80 with or without congenital cardiomyopathy; MCM10 deficiency
Parent terms: is a autosomal recessive disease; is a primary immunodeficiency disease
Evidence codes: IEA electronic annotation

Associated genes (1):
- MCM10 (Mcm10p): implicated via orthology, IEA based on MCM10 (Hsa)
